# Abnormal platelet aggregation

Organism: Homo sapiens
Source: Human Phenotype Ontology gene annotations

An abnormality in the rate and degree to which platelets aggregate after the addition of an agonist that stimulates platelet clumping. Platelet aggregation is measured using aggregometer to measure the optical density of platelet-rich plasma, whereby platelet aggregation causes the plasma to become more transparent.

Genes with this phenotype in their diseases (3):
- VPS33B (VPS33B late endosome and lysosome associated): Arthrogryposis-renal dysfunction-cholestasis syndrome (ORPHA:2697, frequent)
- GUCY1A1 (guanylate cyclase 1 soluble subunit alpha 1): Moyamoya disease with early-onset achalasia (ORPHA:401945, occasional)
- VIPAS39 (VPS33B interacting protein, apical-basolateral polarity regulator, spe-39 homolog): Arthrogryposis-renal dysfunction-cholestasis syndrome (ORPHA:2697, frequent)

Genes in whose patients this phenotype was looked for and not seen (2):
- BLOC1S6 (biogenesis of lysosomal organelles complex 1 subunit 6): Hermansky-Pudlak syndrome 9 (OMIM:614171, 0/1)
- THPO : thrombocytopenia 9 (OMIM:620478, 0/2)

Further genes annotated to more specific terms (36):
ABCG8, AP3B1, BLOC1S3, BLOC1S5, CALR, CISD2, DTNBP1, EPHB2, FLI1, GATA1, GFI1B, GP1BA, GP1BB, GP6, GP9, HPS3, HPS5, HPS6, IKZF5, ITGA2B, ITGB3, KCNJ1, LCP2, MGAT2, MYH9,
NBEAL2, P2RY12, PLA2G4A, PLAU, RASGRP2, RUNX1, SH2B3, TBXA2R, THPO, TPM4, VWF

Identifier: HP:0030402
Parent terms: is a Abnormal platelet function
Child terms with annotated genes: Impaired platelet aggregation (36)
